Organism: Rattus norvegicus
Source: Gene Ontology annotations
Aspect: biological process
Evidence codes: IBA biological aspect of ancestor; IDA direct assay; IEA electronic annotation; IEP expression pattern; IMP mutant phenotype; ISO sequence orthology; ISS sequence or structural similarity; TAS traceable author statement

Genes annotated directly (14):
- Acp5 (acid phosphatase 5, tartrate resistant): acts upstream of or within, ISO | involved in, TAS PMID:1722212; IEP PMID:20069278; IBA; IEA
- Ctsk (cathepsin K): acts upstream of or within, ISO | involved in, IMP PMID:10430032
- Ctss (cathepsin S): involved in, IMP PMID:10470376
- Il7 (interleukin 7): acts upstream of or within, ISO | involved in, ISS
- Pth (parathyroid hormone): involved in, TAS PMID:11145578; IEA; ISO
- Pth1r (parathyroid hormone 1 receptor): acts upstream of or within, ISO | involved in, ISO
- Ptk2b (protein tyrosine kinase 2 beta): involved in, ISS; ISO
- Rab3d (RAB3D, member RAS oncogene family): involved in, IEA; ISO
- Rab7a (RAB7A, member RAS oncogene family): involved in, IMP PMID:11514537
- Rac1 (Rac family small GTPase 1): involved in, IDA PMID:10350213
- Rac2 (Rac family small GTPase 2): involved in, IDA PMID:10350213
- Src (SRC proto-oncogene, non-receptor tyrosine kinase): acts upstream of or within, ISO | involved in, ISS; ISO
- Tnfsf11 (TNF superfamily member 11): acts upstream of or within, ISO | involved in, ISO
- Tpp1 (tripeptidyl peptidase 1): involved in, ISO; ISS PMID:14609438

Genes annotated directly: acts upstream of or within, ISO (13):
Adrb2 Bbln Ccdc154 Ctnnb1 Ext1 Gusb Hnf1a Ihh Lrrk1 Ncdn Nox4 Snx10 Tns3

Genes annotated directly: involved in, ISO (4):
Enpp1, Gpr55, Prkaca, Traf6

GO term: bone resorption
The process in which specialized cells known as osteoclasts degrade the organic and inorganic portions of bone, and endocytose and transport the degradation products.
Identifier: GO:0045453
Parent terms: is a tissue homeostasis; part of bone remodeling
